Disease: Hypomenorrhea
Species: Homo sapiens
Database: DisGeNET, all sources
UMLS: C0020624
Class: Disease or Syndrome

Score below 0.1, mostly text-mined (20):
- CLOCK (clock circadian regulator)
- LEP (leptin)
- REM1 (RRAD and GEM like GTPase 1)
- CRY1 (cryptochrome circadian regulator 1)
- ENPEP (glutamyl aminopeptidase)
- EPO (erythropoietin)
- GCG (glucagon)
- GNAQ (G protein subunit alpha q)
- HTR7 (5-hydroxytryptamine receptor 7)
- LIFR (LIF receptor subunit alpha)
- CFP (complement factor properdin)
- PVALB (parvalbumin)
- TH (tyrosine hydroxylase)
- IRS2 (insulin receptor substrate 2)
- PER3 (period circadian regulator 3)
- PER2 (period circadian regulator 2)
- SOCS3 (suppressor of cytokine signaling 3)
- PNPLA6 (patatin like domain 6, lysophospholipase)
- OPN5 (opsin 5)
- NPSR1 (neuropeptide S receptor 1)
